ZNF618 (zinc finger protein 618)
Homo sapiens, ChEA3 tissue library, cervix

Content: genes co-expressed with the factor in samples of this tissue

Co-expressed genes (300):
KIF3C, MYO1D, LPAR1, ADRA1D, SRPX2, PCDHGB3, CNN3, UBE2E3, TLE1, TECTA, HS3ST3A1, SLC4A3, MAGED1, FNDC4, PCDHGA11, ZNF214, CORO2B, DKK3, AK3, F2R, MIMS2, NR0B1, PTPN21, SFRP1, SNPH,
PDGFC, CLDN11, PTPRA, TMSB15A, SRPX, C19orf18, RAB9B, TENM4, PKIG, TWSG1, CDH13, KLHL4, MYO5A, TMEFF1, RP11-137N23.1, ZDHHC7, RIN2, RND3, TPT1P4, PCDHGB5, H2BW2, PLEKHA4, PCDHGB2, CALD1, TCEAL2,
GPR161, PKIA, DNAI3, LHFPL6, MAGED4, ZNF606, MDK, LCA5, MAP4K5, EHD3, PCDHGB4, PPP3CB, TSPAN9, MMP14, SEPTIN11, BMPR2, PCDHGB7, CDH20, SPATA18, MAGED4B, SP5, ADD1, PCDHGA2, RET, TMEM200A,
PRKG2, TSPYL5, EVC2, EEA1, KCNS3, FAM171A1, PRXL2A, LRCH2, NEFM, SYT1, CDH11, FAP, C14orf132, TMEM215, MFGE8, UXS1, LL0XNC01-240C2.1, NOL4, ZNF491, WNT5B, PTK7, ADAMTS7, PNMA6A, PLPP4, PCDHGA4,
RBM24, NAP1L3, PCDHGC3, PCDHGA12, CSRNP3, PCDHGA3, HOXD13, MOXD1, WBP1L, BRINP1, DKK1, THBS2, NR2F2, MTCL3, LUM, ZNF502, COL14A1, GAS2, TCF7L1, CTHRC1, DOK5, CTSK, RBMXP4, ZSCAN23, PKD2,
RNF144A, ALDH1A1, TCAF1, ANTXR2, AKAP19, GYPC, PDGFD, CTSO, MMP16, CDO1, KCND2, MEX3B, CCDC178, GNA14, TP53I3, TSHZ3, COL6A3, PCDHGA7, EMILIN1, RSPO1, HEPH, SPON2, TRIB2, DPP4, GTF2IP4,
PRR16, PTN, TMEM132D, GJA1, LRRC17, HFM1, PAMR1, MMP2, STON1, TCEAL5, TPST1, XG, PURG, ATP5PBP5, SGCB, TMEM35A, CNTNAP3P1, RXFP1, STMN2, TMEM252, METTL24, CYS1, LOC100421166, MFAP4, HSD17B14,
NIPAL2, KRTAP1-5, CD81, NLGN1, ACVR1, RNF11, EIF4A2P1, MSANTD3-TMEFF1, MAPK10, HYDIN2, MAGEH1, ZMYND11, VAT1L, PCDHA6, KIAA1755, LTBP2, TCEAL7, HSPB2, CCL11, PCDHA2, OLFML3, MICU3, RSPO2, DCN, CYYR1,
GPRASP2, COL6A2, MGP, HOXD12, COL9A2, MEGF10, AEBP1, NDN, FAM162B, ZNF521, PDZRN3, LRRN1, SOX4, SGIP1, CYP39A1, POSTN, LRFN5, KCNK2, CATSPERT, RECK, SETBP1, ISLR, FRZB, PTGDR, PDPN,
ALAD, HSPB2-C11orf52, CNRIP1, PCDHB5, JAM3, RP11-798K23.5, COL21A1, DACT1, GSTA4, COL6A1, ADCY8, PRSS35, TMX4, PCDHA3, SLIT2, CPXM1, EDA2R, C1QTNF5, IL33, FAM90A11, SPHKAP, MMP23A, TMEM204, DNAAF9, SELENOP,
GNG8, SLC7A8, HSPB6, NUDT11, PCDHB7, LIMS4, RAB23, SERP2, COL24A1, WNT2, DDAH2, EYA2, PCDHB3, GSC, MARCKSL1, PNMA8B, FIBIN, ASTN1, ACVR1C, CHRM2, ADAM33, PPP1R21, MXRA8, MAP6, GPNMB,
C1S, C12orf75, AC009237.11, COL1A2, PTGFR, KIDINS220, ARHGAP24, IRS1, MAGEL2, SLC27A6, KCTD10, CCDC8, LRRC66, MAP1A, ZNF711, SNAP91, PTPN13, LAYN, RAD21L1, RTN4, THY1, SLC2A12, PARVA, ACSS3, SNX9
